Set: Carcinoma, Large Cell
Species: Homo sapiens
Database: Enrichr library DisGeNET
Set type: genes associated with a disease
Resource: https://www.disgenet.org

Genes (67):
CD274 EGFR GCLC MMP2 PYCARD BMI1 ALK FGFR1 RAD51 TNF NHLH1 BRCA2 RNASE3 TTF1 HRAS TP63 FHIT STK11 TGFBR2 NRAS SMUG1 MET BRCA1 COMMD3-BMI1 TP53
USP7 SPRR1B KRT19 KRAS AZIN2 MIR31 MBD2 PAX8 UBE2C CD44 MUC4 PPARG EML4 NAT2 SFTPB SLC2A1 IL32 FN1 MUC16 MMP7 IGF1 SLC2A14 HLA-G NKX2-1 AKT1
RASSF1 CDKN2A CYP2A6 RAF1 GADL1 HMGA1 CALCA PLAT S100A11 SLC2A3 MECP2 SNORD118 GSTM1 IL6 CLDN6 ERBB2 IL10
